activated TAK1 mediates p38 MAPK activation
Rattus norvegicus, Reactome, Enrichment Map gene sets

Identifier: R-RNO-450302.1
Note: members projected from human orthologs

Genes (18):
Map2k6, Mapkapk2, Irak1, Map2k3, Ripk2, Mapkapk3, Tab3, Tab1, Ikbkg, Nod1, Traf6, Ube2v1l1, Tab2, Mapk11, Nod2, Map3k7, Mapk14, Irak2
